Organism: Homo sapiens
Source: Harmonizome
Sets of genes/proteins extracted from pathway figures in research publications using optical character recognition, updated for 2024

PMC10500222__F6: ATG5, CELF2, NFATC1, PREX2, PTEN
  CELF2 is the upstream regulation factor of MAPK signalling pathway, PI3K/AKT signalling pathway, autophagy and ERAD pathway, which can promote cancer cell ferroptosis through these pathways (Pathway Figure Optical Character Recognition, )
PMC2288663__F6: CPD, ERCC1, PCNA, TF, XPA, XPC
  Nucleotide excision repair pathway (Pathway Figure Optical Character Recognition, )
PMC2100434__F2: GHR, JAK2, SOCS2
  Growth hormone-mediated JAK/STAT signal transduction (Pathway Figure Optical Character Recognition, )
PMC10525517__F2: BAX, EGF, EGFR, MDM2, TSC2
  RUNX1-Regulated Signaling Pathways in Ovarian Cancer (Pathway Figure Optical Character Recognition, )
PMC11117611__F4: MYC, NEDD4, NEDD4L, YY1
  NEDD4 and NEDD4L: Ubiquitin Ligases Closely Related to Digestive Diseases (Pathway Figure Optical Character Recognition, )
PMC1397816__F2: APC, CTNNB1, LRP5, LRP6
  Activation of canonical Wnt signalling pathway in the presence of Wnt signals (Pathway Figure Optical Character Recognition, )
PMC2577730__F6: CFTR, INA
  Influenza A Virus Inhibits Alveolar Fluid Clearance in BALB/c Mice (Pathway Figure Optical Character Recognition, )
PMC2637898__F4: NRP1, NRP2, VEGFC
  VEGF signaling pathways (Pathway Figure Optical Character Recognition, )
PMC2677399__F2: IL16, LTB, RELA, RELB, TNF
  Nuclear Factor KB, Airway Epithelium, and Asthma (Pathway Figure Optical Character Recognition, )
PMC11302569__F3: APP, CCR6, CD4, HGF
  Four key mechanisms of gut microbiome associated with the occurrence and progression of colorectal cancer a (Pathway Figure Optical Character Recognition, )
PMC2387053__F2: IGF1, IGF1R, PTEN
  Aging of the brain, neurotrophin signaling, and Alzheimer's disease: is IGF1-R the common culprit? (Pathway Figure Optical Character Recognition, )
PMC2195651__F1: FADD, FAS, HRAS
  Fas (death receptor) signaling pathway and its inhibition (Pathway Figure Optical Character Recognition, )
PMC10751671__F2: BAX, CD28, IFNG, IGF1, IGF2, STAT3
  Impact of Physical Exercise on Melanoma Hallmarks: Current Status of Preclinical and Clinical Research (Pathway Figure Optical Character Recognition, )
PMC10300995__F3: ACLY, CD36, FASN, MTOR, PTEN
  Altered fatty acid metabolism and potential drugs in DLBCL (Pathway Figure Optical Character Recognition, )
PMC10380946__F5: APAF1, BAD, BAX, FADD, FAS, PTEN
  Involvement of Polyunsaturated Fatty Acids in Apoptosis Mechanisms and Their Implications in Cancer (Pathway Figure Optical Character Recognition, )
PMC11173247__F8: MYB, MYC, PRX, RGL3
  Wound-induced genes involved in plant–insect interactions in arabidopsis WT and lox2 mutants (Pathway Figure Optical Character Recognition, )
PMC3179548__F2: CD22, EEF2, FURIN, LRP1, LRP1B
  PE intoxication pathway (Pathway Figure Optical Character Recognition, )
PMC2206000__F2: BAD, BAX, FAS, FASLG
  Molecules and pathways implicated in sulfur mustard (SM)-induced apoptosis (Pathway Figure Optical Character Recognition, )
PMC1481516__F2: CIT, CS, MAL
  Metabolic pathway and bioenergetics of net citrate production in prostate cells (Pathway Figure Optical Character Recognition, )
PMC10792990__F4: JAK2, STAT3, TG, TLR4
  Mechanism of GB on independent risk factors for atherosclerosis (Pathway Figure Optical Character Recognition, )
PMC10964526__F8: CCL3, FOXP3, MTOR, TRPM8, USP44
  Potential pathways of exercise training to improve pulmonary function (Pathway Figure Optical Character Recognition, )
PMC10960957__F5: ACE, EDA, GCK, HPR
  Ferrihydrite-mediated methanotrophic nitrogen fixation in paddy soil under hypoxia (Pathway Figure Optical Character Recognition, )
PMC2168916__F7: AHR, ARNT, CYP1B1, KEAP1
  Regulation of the AHR-XRE pathway by NRF2 (Pathway Figure Optical Character Recognition, )
PMC3172156__F2: IRF3, JAK1, TRAF3
  RLR signaling pathway showing RIG-I bound to ligand RNA and signaling downstream to IRF-3 and NF-kB to induce IFNA/B production from a virus-infected cell (Pathway Figure Optical Character Recognition, )
PMC11027554__F2: ADAM17, BRCA1, CDH1, CTNNB1, SRC
  "hit and run" mechanism posits a potential role for H (Pathway Figure Optical Character Recognition, )
PMC11117599__F1: SMAD2, SMAD3, SMAD4
  Anti-fibrosis and fibrogenesis mechanisms of NO/NOS system (Pathway Figure Optical Character Recognition, )
PMC10379601__F5: CYP51A1, DHCR24, DHCR7, EBP, HSD17B7, NSDHL
  Hypocholesterolemic Potential of the Edible Algae Fucus vesiculosus: Proteomic and Quantitative PCR Analysis (Pathway Figure Optical Character Recognition, )
PMC10534417__F1: HMGCR, KLHL27, MVD, MVK
  Putative biosynthesis pathway of limonin (Pathway Figure Optical Character Recognition, )
PMC10758279__F2: ARF6, BDNF, TAMALIN, TIAM1
  In Vitro and In Vivo Analysis of Neurotrophin-3 Activation of Arf6 and Rac-1 (Pathway Figure Optical Character Recognition, )
PMC2564730__F3: EGF, EGFR, IGF1R, MTOR
  Use of MIMO models to infer regulatory interactions in breast cancer cells (Pathway Figure Optical Character Recognition, )

Collection: PFOCR Pathway Figure Associations 2024
